autosomal dominant congenital deafness with onychodystrophy
Homo sapiens, Rat Genome Database disease ontology annotations

A syndrome that is characterized by autosomal dominant inheritance of congenital deafness and onychodystrophy and that has material basis in heterozygous mutation in the ATP6V1B2 gene on chromosome 8p21.

Identifier: DOID:0080720
Synonyms: AUTOSOMAL DOMINANT DEAFNESS - ONYCHODYSTROPHY SYNDROME; congenital deafness, and onychodystrophy, autosomal dominant; DDOD; DDOD syndrome
Parent terms: is a autosomal dominant disease; is a physical disorder; is a syndrome; is a Malformed Nails; is a Deafness; is a Tooth Abnormalities
Evidence codes: EXP inferred from experiment; IAGP association of genotype and phenotype; ISS sequence or structural similarity

Genes annotated directly (1):
- ATP6V1B2 (ATPase H+ transporting V1 subunit B2): EXP from CTD; IAGP from OMIM; IAGP from ClinVar PMID:25741868; 2 more
